Phenotype: Left ventricular outflow tract obstruction
Species: Homo sapiens
Database: Human Phenotype Ontology gene annotations
Description: Left ventricular outflow tract (LVOT) obstruction can occur at the valvular, subvalvular, or supravalvular level. In general, there is an obstruction to forward flow which increases afterload, and if untreated, can result in hypertrophy, dilatation, and eventual failure of the left ventricle.
Identifier: HP:0032092
Parent terms: is a Abnormal left ventricular function

Genes with this phenotype in their diseases (9):
- TAB2 (TGF-beta activated kinase 1 (MAP3K7) binding protein 2): congenital heart defects, multiple types, 2 (OMIM:614980, 1/2)
- CIROZ (ciliated left-right organizer protein containing ZP-N domains): visceral heterotaxy 14 (OMIM:621080, 1/17)
- GAA (alpha glucosidase): Glycogen storage disease due to acid maltase deficiency, infantile onset (ORPHA:308552, very frequent)
- VCL (vinculin): hypertrophic cardiomyopathy 15 (OMIM:613255, 2/2)
- KLHL24 (kelch like family member 24): cardiomyopathy, familial hypertrophic, 29, with polyglucosan bodies (OMIM:620236, 3/8)
- GDF1 (growth differentiation factor 1): congenital heart defects, multiple types, 6 (OMIM:613854)
- FHOD3 (formin homology 2 domain containing 3): cardiomyopathy, familial hypertrophic, 28 (OMIM:619402, 9/42)
- NR2F2 (nuclear receptor subfamily 2 group F member 2): congenital heart defects, multiple types, 4 (OMIM:615779, 2/10)
- MYH6 (myosin heavy chain 6): hypertrophic cardiomyopathy 14 (OMIM:613251, 1/1)
